# Elevated expression in Oligodendrocytes (cell type) (part 1 of 2)

Organism: Homo sapiens
Source: Human Protein Atlas

Genes (1241):
- B3GAT1: (cell type enhanced, 120.5 nCPM)
- MAN2A1: (cell type enriched, 2075.1 nCPM)
- CNTN2: (cell type enriched, 426.7 nCPM)
- ANK3: (cell type enhanced, 2382.8 nCPM)
- ZNF624: (cell type enhanced, 21.3 nCPM)
- LMTK1: (cell type enhanced, 412.1 nCPM)
- SLC5A11: (cell type enriched, 715.5 nCPM)
- STN1: (cell type enhanced, 18.7 nCPM)
- SEMA7A: (cell type enhanced, 18.1 nCPM)
- RAB33A: (cell type enhanced, 33.9 nCPM)
- WBP1 (WW domain binding protein 1): (cell type enhanced, 26.4 nCPM)
- ZNF608: (cell type enhanced, 295.1 nCPM)
- PIK3C2B: (cell type enhanced, 174.7 nCPM)
- MAP6D1: (cell type enriched, 102.1 nCPM)
- NPHP3: (group enriched, 139.8 nCPM)
- TCAF1: (cell type enhanced, 35.8 nCPM)
- ZNF883 (zinc finger protein 883): (cell type enhanced, 33.0 nCPM)
- CTDNEP1: (cell type enhanced, 27.2 nCPM)
- KLKB1: (cell type enhanced, 18.5 nCPM)
- MAGEC3 (MAGE family member C3): (cell type enhanced, 34.4 nCPM)
- ZDHHC11B: (cell type enhanced, 82.4 nCPM)
- FGFR2: (cell type enhanced, 629.1 nCPM)
- OR2M4: (cell type enhanced, 3.4 nCPM)
- NAALAD2: (cell type enhanced, 55.4 nCPM)
- PCDH10: (cell type enhanced, 121.6 nCPM)
- OR2L2: (cell type enhanced, 11.3 nCPM)
- ATG9A: (cell type enhanced, 18.4 nCPM)
- FMNL2: (cell type enhanced, 2683.0 nCPM)
- ZNF713: (cell type enhanced, 47.4 nCPM)
- PPM1H: (cell type enhanced, 443.8 nCPM)
- SURF4: (cell type enhanced, 41.0 nCPM)
- TMED7: (group enriched, 62.3 nCPM)
- ADCY5: (cell type enhanced, 127.2 nCPM)
- ERAS: (cell type enhanced, 1.1 nCPM)
- MEF2B: (cell type enhanced, 13.5 nCPM)
- DOCK5: (cell type enhanced, 1106.9 nCPM)
- KIF5C (kinesin family member 5C): (cell type enhanced, 271.5 nCPM)
- L3MBTL1: (cell type enhanced, 34.5 nCPM)
- HTD2: (group enriched, 9.2 nCPM)
- DLG1: (cell type enhanced, 2027.4 nCPM)
- ENSG00000259066: (cell type enhanced, 5.0 nCPM)
- ZNF835: (cell type enhanced, 5.1 nCPM)
- HAUS7: (cell type enhanced, 5.7 nCPM)
- LRRTM2: (cell type enhanced, 26.4 nCPM)
- MTMR2: (cell type enhanced, 258.5 nCPM)
- OTUD7A: (cell type enhanced, 671.7 nCPM)
- SPOCK3: (cell type enhanced, 1828.7 nCPM)
- KLRC2: (cell type enhanced, 3.9 nCPM)
- PCBP4: (cell type enhanced, 94.0 nCPM)
- MYRF: (cell type enhanced, 387.4 nCPM)
- RASAL1: (cell type enhanced, 50.0 nCPM)
- PXK: (cell type enhanced, 824.6 nCPM)
- RASGRF2 (Ras protein specific guanine nucleotide releasing factor 2): (cell type enhanced, 423.9 nCPM)
- GET1: (cell type enhanced, 54.7 nCPM)
- SLC4A8: (cell type enhanced, 239.9 nCPM)
- TUBGCP5: (cell type enhanced, 37.5 nCPM)
- ATP6V0C: (cell type enhanced, 112.7 nCPM)
- SLC25A51: (group enriched, 27.8 nCPM)
- USP49: (cell type enhanced, 39.3 nCPM)
- VAX1: (cell type enhanced, 2.3 nCPM)
- FAM13C: (cell type enhanced, 571.7 nCPM)
- MSH5: (cell type enhanced, 5.0 nCPM)
- AK5: (cell type enhanced, 864.8 nCPM)
- NEIL2: (cell type enhanced, 6.6 nCPM)
- SLCO1A2: (group enriched, 530.1 nCPM)
- COL16A1: (cell type enhanced, 145.1 nCPM)
- FNIP1: (group enriched, 474.3 nCPM)
- CHD1L: (cell type enhanced, 99.3 nCPM)
- UNC5B: (cell type enhanced, 110.0 nCPM)
- FAM24B: (cell type enhanced, 10.4 nCPM)
- OSBPL1A: (cell type enhanced, 657.7 nCPM)
- CHRM5: (cell type enhanced, 88.9 nCPM)
- CHD7: (cell type enhanced, 392.4 nCPM)
- FAM178B: (cell type enhanced, 36.9 nCPM)
- CIROP: (group enriched, 1.3 nCPM)
- HCN2: (cell type enhanced, 92.0 nCPM)
- CDRT4: (cell type enhanced, 60.9 nCPM)
- MYBPHL: (cell type enhanced, 3.5 nCPM)
- ZNF471: (cell type enhanced, 43.8 nCPM)
- IRF9: (cell type enhanced, 19.1 nCPM)
- RAPGEF5: (cell type enhanced, 889.4 nCPM)
- GALNT13: (cell type enhanced, 742.8 nCPM)
- KEL: (group enriched, 32.9 nCPM)
- ANKS1B: (cell type enhanced, 1226.4 nCPM)
- DNAJA3: (cell type enhanced, 22.3 nCPM)
- ENSG00000260836: (cell type enhanced, 2.1 nCPM)
- KCNK10: (cell type enhanced, 53.0 nCPM)
- STRADA: (cell type enhanced, 97.2 nCPM)
- AGPAT1: (cell type enhanced, 21.9 nCPM)
- ASIC1: (cell type enhanced, 30.2 nCPM)
- MARCHF1: (cell type enhanced, 1945.9 nCPM)
- RAB40B: (cell type enhanced, 184.8 nCPM)
- ZNF100: (cell type enhanced, 52.1 nCPM)
- ZNF280B: (cell type enhanced, 8.6 nCPM)
- PLLP: (cell type enhanced, 357.8 nCPM)
- HBS1L: (cell type enhanced, 259.6 nCPM)
- ZEB2: (cell type enhanced, 1841.2 nCPM)
- SGK3: (cell type enhanced, 458.6 nCPM)
- MED18: (cell type enhanced, 1.6 nCPM)
- INF2: (cell type enhanced, 126.5 nCPM)
- TCEAL7: (cell type enhanced, 45.2 nCPM)
- PSEN1: (cell type enhanced, 545.2 nCPM)
- S100B: (cell type enhanced, 513.3 nCPM)
- CNDP1: (cell type enriched, 739.1 nCPM)
- ZFP57: (group enriched, 4.2 nCPM)
- RNF220: (cell type enhanced, 2815.0 nCPM)
- PDE8B (phosphodiesterase 8B): (cell type enhanced, 64.5 nCPM)
- NLGN1: (cell type enhanced, 2349.8 nCPM)
- POLR3G (RNA polymerase III subunit G): (cell type enhanced, 46.8 nCPM)
- SPATA13: (cell type enhanced, 251.3 nCPM)
- DIPK1A: (cell type enhanced, 237.5 nCPM)
- ZNF443: (cell type enhanced, 1.3 nCPM)
- A1BG: (cell type enhanced, 22.5 nCPM)
- RHOA (ras homolog family member A): (cell type enhanced, 77.0 nCPM)
- SLC44A1: (group enriched, 3391.3 nCPM)
- NKX2-2: (group enriched, 72.8 nCPM)
- ENPP2: (group enriched, 1108.0 nCPM)
- RNF31: (group enriched, 15.4 nCPM)
- NAV1: (cell type enhanced, 297.5 nCPM)
- DPYSL4: (cell type enhanced, 17.1 nCPM)
- SLC33A1: (cell type enhanced, 36.1 nCPM)
- ALDOA: (cell type enhanced, 83.6 nCPM)
- POLR2F: (cell type enhanced, 628.1 nCPM)
- PIP4K2A: (cell type enhanced, 2307.5 nCPM)
- HECW2: (cell type enhanced, 585.5 nCPM)
- FNBP4 (formin binding protein 4): (cell type enhanced, 146.7 nCPM)
- FKBP2: (cell type enhanced, 41.2 nCPM)
- CSMD2: (cell type enhanced, 122.5 nCPM)
- DCAF7: (cell type enhanced, 66.1 nCPM)
- PCDHGB6: (cell type enhanced, 2.1 nCPM)
- COL11A2: (cell type enhanced, 7.0 nCPM)
- CENATAC (centrosomal AT-AC splicing factor): (cell type enhanced, 63.6 nCPM)
- REXO4: (cell type enhanced, 15.9 nCPM)
- SGPP1 (sphingosine-1-phosphate phosphatase 1): (cell type enhanced, 77.4 nCPM)
- H2AC25: (cell type enhanced, 4.1 nCPM)
- ZBED5: (cell type enhanced, 146.0 nCPM)
- TBCE: (cell type enhanced, 1.7 nCPM)
- QKI: (cell type enhanced, 5472.3 nCPM)
- NPIPA1: (cell type enhanced, 21.5 nCPM)
- ACSBG1: (cell type enhanced, 83.3 nCPM)
- ORAI1: (cell type enhanced, 2.6 nCPM)
- DOCK3: (cell type enhanced, 963.7 nCPM)
- SAMD12: (cell type enhanced, 1005.0 nCPM)
- NOMO1: (cell type enhanced, 33.4 nCPM)
- EIF3C: (cell type enhanced, 25.4 nCPM)
- FRYL: (cell type enhanced, 1417.3 nCPM)
- LSS (lanosterol synthase): (cell type enhanced, 190.0 nCPM)
- APBB1: (cell type enhanced, 151.7 nCPM)
- LGR5: (group enriched, 135.8 nCPM)
- SEMA6A: (cell type enhanced, 387.0 nCPM)
- CCDC150: (cell type enhanced, 21.9 nCPM)
- PLA2G4B (phospholipase A2 group IVB): (group enriched, 11.9 nCPM)
- PLXNB3: (cell type enhanced, 71.4 nCPM)
- CAMKV: (cell type enhanced, 7.7 nCPM)
- TUBB4A: (cell type enhanced, 184.3 nCPM)
- ATF7: (cell type enhanced, 205.6 nCPM)
- NLGN4Y: (cell type enhanced, 281.8 nCPM)
- BRINP1: (cell type enhanced, 140.3 nCPM)
- DGAT1 (diacylglycerol O-acyltransferase 1): (cell type enhanced, 13.2 nCPM)
- PCDHA6: (cell type enhanced, 14.1 nCPM)
- TTBK1: (cell type enhanced, 24.3 nCPM)
- CRLS1: (cell type enhanced, 41.1 nCPM)
- MTCL2: (cell type enhanced, 143.9 nCPM)
- IGSF11 (immunoglobulin superfamily member 11): (cell type enhanced, 449.8 nCPM)
- DOCK9: (cell type enhanced, 544.3 nCPM)
- AMT: (cell type enhanced, 8.2 nCPM)
- BDKRB2: (cell type enhanced, 2.8 nCPM)
- NDE1: (cell type enhanced, 160.5 nCPM)
- KCNH8: (cell type enhanced, 1012.7 nCPM)
- TAF15: (cell type enhanced, 179.3 nCPM)
- DUSP8: (cell type enhanced, 9.2 nCPM)
- DYRK1B: (cell type enhanced, 8.4 nCPM)
- CMC2: (cell type enhanced, 111.4 nCPM)
- NXPE3 (neurexophilin and PC-esterase domain family member 3): (cell type enhanced, 221.3 nCPM)
- PPAN: (group enriched, 5.6 nCPM)
- ARHGEF2: (cell type enhanced, 139.9 nCPM)
- DIP2B: (cell type enhanced, 1072.9 nCPM)
- FUT8: (cell type enhanced, 1154.6 nCPM)
- PCDHA4: (cell type enhanced, 1.4 nCPM)
- HIP1: (cell type enhanced, 516.1 nCPM)
- ATP6V1G2: (cell type enhanced, 11.2 nCPM)
- RHOU: (cell type enriched, 189.0 nCPM)
- VSTM2B: (cell type enhanced, 135.6 nCPM)
- DIABLO: (cell type enhanced, 19.1 nCPM)
- ENPP6: (group enriched, 110.2 nCPM)
- FAM171A1: (cell type enhanced, 220.4 nCPM)
- SPATA22: (cell type enhanced, 86.6 nCPM)
- MED17: (cell type enhanced, 31.5 nCPM)
- JMJD7 (jumonji domain containing 7): (cell type enhanced, 3.1 nCPM)
- SEPTIN5: (cell type enhanced, 7.8 nCPM)
- MED20: (cell type enhanced, 3.4 nCPM)
- LRRC63: (cell type enhanced, 202.8 nCPM)
- VAMP2: (cell type enhanced, 150.0 nCPM)
- CTTN: (cell type enhanced, 157.7 nCPM)
- FAN1: (cell type enhanced, 63.9 nCPM)
- EDIL3: (cell type enhanced, 2348.9 nCPM)
- ARHGEF10: (group enriched, 189.6 nCPM)
- RBSN: (cell type enhanced, 35.4 nCPM)
- LRP1B: (cell type enhanced, 1743.4 nCPM)
- MVB12B: (cell type enhanced, 603.4 nCPM)
- ENSG00000251357: (cell type enhanced, 2.7 nCPM)
- ABCA2: (cell type enriched, 498.4 nCPM)
- ENO4: (cell type enhanced, 115.6 nCPM)
- TSPAN15: (cell type enhanced, 134.7 nCPM)
- GPIHBP1: (group enriched, 23.3 nCPM)
- AGTPBP1: (cell type enhanced, 545.2 nCPM)
- SLF2: (cell type enhanced, 250.8 nCPM)
- SULT1A3: (cell type enhanced, 4.0 nCPM)
- GAB2: (cell type enhanced, 609.3 nCPM)
- AGAP1: (cell type enhanced, 1495.7 nCPM)
- USP54: (cell type enhanced, 697.8 nCPM)
- GINS3: (cell type enhanced, 40.6 nCPM)
- TIMM23B: (cell type enhanced, 51.6 nCPM)
- PRR3: (cell type enhanced, 19.9 nCPM)
- LENG9 (leukocyte receptor cluster member 9): (cell type enhanced, 10.5 nCPM)
- LPAR1 (lysophosphatidic acid receptor 1): (cell type enhanced, 855.9 nCPM)
- NPIPA5: (cell type enhanced, 1.1 nCPM)
- NEURL4: (cell type enhanced, 8.6 nCPM)
- BTBD7: (cell type enhanced, 204.7 nCPM)
- GTF2H2C (GTF2H2 family member C): (cell type enhanced, 22.5 nCPM)
- ASPRV1: (cell type enhanced, 4.4 nCPM)
- QDPR: (cell type enhanced, 654.6 nCPM)
- MOSMO: (cell type enhanced, 88.4 nCPM)
- SLC7A14: (cell type enhanced, 103.9 nCPM)
- HDAC8: (cell type enhanced, 190.5 nCPM)
- ELAVL3: (group enriched, 158.1 nCPM)
- MARF1: (cell type enhanced, 53.5 nCPM)
- RASGRF1: (cell type enhanced, 125.8 nCPM)
- PADI2: (cell type enhanced, 162.1 nCPM)
- TSNAX: (group enriched, 55.4 nCPM)
- ASNS: (cell type enhanced, 21.4 nCPM)
- BCAS1: (cell type enhanced, 1972.2 nCPM)
- ARPP21: (cell type enhanced, 217.4 nCPM)
- RNF187: (cell type enhanced, 21.5 nCPM)
- ERMN: (group enriched, 273.5 nCPM)
- TMEM108: (cell type enhanced, 774.7 nCPM)
- NFKBIL1: (cell type enhanced, 10.7 nCPM)
- SEMA3B: (cell type enhanced, 203.1 nCPM)
- THTPA: (cell type enhanced, 10.1 nCPM)
- DSEL: (cell type enhanced, 106.9 nCPM)
- FOXN2: (cell type enhanced, 359.5 nCPM)
- ANO4: (cell type enhanced, 940.7 nCPM)
- HERC3: (cell type enhanced, 113.0 nCPM)
- RASA3: (cell type enhanced, 28.2 nCPM)
- SRD5A3: (cell type enhanced, 37.8 nCPM)
- BCL2L14: (cell type enhanced, 47.9 nCPM)
- BCAP29: (cell type enhanced, 63.1 nCPM)
- NCAM2: (cell type enhanced, 2578.9 nCPM)
- TUT1: (cell type enhanced, 4.0 nCPM)
- GPR137C: (cell type enhanced, 138.4 nCPM)
- SUN2: (cell type enhanced, 236.2 nCPM)
- ST3GAL3: (group enriched, 101.5 nCPM)
- BORCS7: (cell type enhanced, 31.0 nCPM)
- ZNF410: (cell type enhanced, 35.4 nCPM)
- TICAM2: (cell type enhanced, 12.5 nCPM)
- CCNE2: (cell type enhanced, 35.3 nCPM)
- UBE2V1: (cell type enhanced, 49.9 nCPM)
- OTUD7B: (cell type enhanced, 251.3 nCPM)
- SMCR8 (SMCR8-C9orf72 complex subunit): (cell type enhanced, 5.5 nCPM)
- ANKIB1: (cell type enhanced, 684.0 nCPM)
- ZNF343: (cell type enhanced, 14.4 nCPM)
- PTPRD: (cell type enhanced, 3272.7 nCPM)
- RBAK: (group enriched, 15.0 nCPM)
- ENPP4: (cell type enhanced, 100.9 nCPM)
- C1GALT1C1: (cell type enhanced, 12.5 nCPM)
- GAB1: (cell type enhanced, 1231.1 nCPM)
- SCLY: (group enriched, 54.0 nCPM)
- PSMA6: (group enriched, 47.4 nCPM)
- NTM: (cell type enhanced, 1946.6 nCPM)
- MOB3B: (cell type enhanced, 639.3 nCPM)
- KYAT1: (cell type enhanced, 22.4 nCPM)
- ZNF638: (cell type enhanced, 947.0 nCPM)
- VPS11: (cell type enhanced, 16.2 nCPM)
- PMP2: (cell type enhanced, 79.6 nCPM)
- ABHD16A: (group enriched, 24.3 nCPM)
- MRPL38: (cell type enhanced, 24.6 nCPM)
- SYNCRIP (synaptotagmin binding cytoplasmic RNA interacting protein): (cell type enhanced, 50.2 nCPM)
- PTPRCAP: (cell type enhanced, 3.9 nCPM)
- WASHC5: (cell type enhanced, 139.8 nCPM)
- CDK19: (cell type enhanced, 726.4 nCPM)
- TSC22D4: (cell type enhanced, 239.3 nCPM)
- QTMAN: (cell type enhanced, 448.1 nCPM)
- MCRIP1: (cell type enhanced, 27.7 nCPM)
- PPT2: (cell type enhanced, 7.1 nCPM)
- ARL17B: (cell type enhanced, 213.2 nCPM)
- KRABD2: (cell type enhanced, 23.0 nCPM)
- CPEB1: (cell type enhanced, 156.8 nCPM)
- SLC48A1: (cell type enhanced, 142.3 nCPM)
- EGLN1: (cell type enhanced, 62.3 nCPM)
- COG5: (cell type enhanced, 212.1 nCPM)
- CDC42EP2 (CDC42 effector protein 2): (group enriched, 17.4 nCPM)
- TRAM1L1: (cell type enhanced, 14.7 nCPM)
- NDN: (cell type enhanced, 22.8 nCPM)
- LY6G5B: (group enriched, 6.4 nCPM)
- ISY1: (cell type enhanced, 14.2 nCPM)
- BCKDHA: (cell type enhanced, 9.3 nCPM)
- ZNF311 (zinc finger protein 311): (cell type enhanced, 2.6 nCPM)
- CHADL: (cell type enhanced, 102.9 nCPM)
- PRRT1: (cell type enhanced, 9.7 nCPM)
- MARCKSL1: (cell type enhanced, 476.7 nCPM)
- ZNF780B: (cell type enhanced, 89.0 nCPM)
- TMEM217: (cell type enhanced, 3.4 nCPM)
- RASSF2: (cell type enhanced, 121.6 nCPM)
- CASP8AP2: (cell type enhanced, 45.8 nCPM)
- SLC25A32: (cell type enhanced, 52.8 nCPM)
- IQCJ: (cell type enhanced, 27.9 nCPM)
- COL11A1: (cell type enhanced, 161.0 nCPM)
- TMEM278: (cell type enhanced, 2.7 nCPM)
- PCDH11X (protocadherin 11 X-linked): (cell type enhanced, 121.6 nCPM)
- FAT4: (cell type enhanced, 82.1 nCPM)
- PLCL1: (cell type enhanced, 2120.8 nCPM)
- GPR173: (cell type enhanced, 65.1 nCPM)
- SLC2A6: (cell type enhanced, 6.8 nCPM)
- KLRK1: (group enriched, 8.3 nCPM)
- CEP97: (cell type enhanced, 123.2 nCPM)
- LAYN: (cell type enhanced, 38.3 nCPM)
- PDE1C: (cell type enhanced, 1240.0 nCPM)
- CLIP2: (cell type enhanced, 172.1 nCPM)
- PRKACB: (cell type enhanced, 493.4 nCPM)
- FOLH1: (group enriched, 498.6 nCPM)
- GET4: (group enriched, 27.1 nCPM)
- MRPS5: (cell type enhanced, 84.5 nCPM)
- GPR37L1: (cell type enhanced, 42.0 nCPM)
- LAT: (cell type enhanced, 5.7 nCPM)
- MAG: (cell type enriched, 466.0 nCPM)
- ARHGAP21 (Rho GTPase activating protein 21): (cell type enhanced, 1074.9 nCPM)
- INO80D: (cell type enhanced, 83.2 nCPM)
- ZBTB9: (cell type enhanced, 1.1 nCPM)
- KLHL32: (cell type enhanced, 883.7 nCPM)
- HHIP: (group enriched, 654.8 nCPM)
- ZDHHC22: (cell type enhanced, 6.2 nCPM)
- FEZ1: (cell type enhanced, 349.9 nCPM)
- MOG: (cell type enriched, 661.1 nCPM)
- DCAF15 (DDB1 and CUL4 associated factor 15): (cell type enhanced, 7.6 nCPM)
- GMPR2: (cell type enhanced, 12.8 nCPM)
- SYS1: (cell type enhanced, 13.5 nCPM)
- TMEM265: (group enriched, 10.2 nCPM)
- HSPA2: (cell type enhanced, 152.1 nCPM)
- SIRT2 (sirtuin 2): (group enriched, 303.3 nCPM)
- RNF103: (cell type enhanced, 55.6 nCPM)
- ARHGAP23: (cell type enhanced, 171.6 nCPM)
- ACAD11: (cell type enhanced, 80.2 nCPM)
- NRL: (cell type enhanced, 5.5 nCPM)
- SCRIB: (cell type enhanced, 20.7 nCPM)
- SRCAP: (cell type enhanced, 16.3 nCPM)
- TBC1D13: (cell type enhanced, 47.7 nCPM)
- ENSG00000276302: (cell type enhanced, 3.8 nCPM)
- RWDD3: (cell type enhanced, 33.4 nCPM)
- HPS1: (cell type enhanced, 24.3 nCPM)
- OR2L3: (cell type enhanced, 16.4 nCPM)
- NOP2: (cell type enhanced, 7.6 nCPM)
- AGAP6: (cell type enhanced, 13.9 nCPM)
- ZFHX4: (cell type enhanced, 228.2 nCPM)
- LSM14A: (cell type enhanced, 156.6 nCPM)
- NPIPB3: (cell type enhanced, 4.5 nCPM)
- CD22: (cell type enhanced, 239.5 nCPM)
- LRP11: (cell type enhanced, 27.0 nCPM)
- ZC3H11A: (group enriched, 179.2 nCPM)
- SLITRK1: (cell type enhanced, 29.7 nCPM)
- TRIM59: (cell type enriched, 390.1 nCPM)
- BBS2: (cell type enhanced, 140.3 nCPM)
- ADGRL1 (adhesion G protein-coupled receptor L1): (cell type enhanced, 39.8 nCPM)
- NIM1K: (cell type enhanced, 51.1 nCPM)
- C1QTNF3: (cell type enhanced, 32.0 nCPM)
- COL4A5: (cell type enhanced, 599.7 nCPM)
- NOVA2: (cell type enhanced, 20.0 nCPM)
- ELAPOR2: (cell type enhanced, 362.8 nCPM)
- DOCK4 (dedicator of cytokinesis 4): (cell type enhanced, 1144.3 nCPM)
- PTBP2: (cell type enhanced, 749.1 nCPM)
- CMTR2: (cell type enhanced, 24.6 nCPM)
- MRPL45: (cell type enhanced, 15.4 nCPM)
- ENSG00000261130: (cell type enhanced, 1.1 nCPM)
- B3GALT4 (beta-1,3-galactosyltransferase 4): (cell type enhanced, 6.2 nCPM)
- NIPAL4: (cell type enhanced, 18.4 nCPM)
- SCG5: (cell type enhanced, 89.9 nCPM)
- DNAJC6: (cell type enhanced, 1219.5 nCPM)
- LAMP2: (cell type enhanced, 577.1 nCPM)
- RTEL1: (cell type enhanced, 8.7 nCPM)
- PBX2: (cell type enhanced, 12.7 nCPM)
- PINX1: (cell type enhanced, 4.4 nCPM)
- MANSC1: (cell type enhanced, 13.5 nCPM)
- SLC12A2: (cell type enhanced, 669.1 nCPM)
- KCNAB1: (cell type enhanced, 25.9 nCPM)
- CADM2: (cell type enhanced, 6102.9 nCPM)
- EFS: (cell type enhanced, 63.5 nCPM)
- PCDHGB4: (cell type enhanced, 3.1 nCPM)
- ADGRB3: (cell type enhanced, 1137.4 nCPM)
- SHISA4 (shisa family member 4): (cell type enhanced, 46.5 nCPM)
- PILRB (paired immunoglobin like type 2 receptor beta): (cell type enhanced, 32.0 nCPM)
- TMEM26: (cell type enhanced, 13.7 nCPM)
- TACR3: (cell type enhanced, 12.8 nCPM)
- MRPS24: (cell type enhanced, 14.9 nCPM)
- MTERF1: (cell type enhanced, 174.2 nCPM)
- SLC35D2: (cell type enhanced, 144.2 nCPM)
- STARD9: (cell type enhanced, 126.3 nCPM)
- FKBPL: (cell type enhanced, 1.0 nCPM)
- DDX39B: (group enriched, 70.6 nCPM)
- BOK: (cell type enhanced, 80.1 nCPM)
- RPS6KA1: (cell type enhanced, 15.1 nCPM)
- ARHGAP11A (Rho GTPase activating protein 11A): (cell type enhanced, 1.3 nCPM)
- DUSP16: (cell type enhanced, 217.5 nCPM)
- DLL1: (cell type enhanced, 25.5 nCPM)
- BRINP2: (cell type enhanced, 37.9 nCPM)
- SYT11 (synaptotagmin 11): (cell type enhanced, 214.6 nCPM)
- SHC4 (SHC adaptor protein 4): (cell type enhanced, 80.0 nCPM)
- SOX10: (group enriched, 134.7 nCPM)
- OPCML: (cell type enhanced, 902.6 nCPM)
- MEGF11: (cell type enhanced, 100.7 nCPM)
- CHST6 (carbohydrate sulfotransferase 6): (cell type enhanced, 20.1 nCPM)
- TMEM151A: (cell type enhanced, 88.8 nCPM)
- ZFTRAF1: (cell type enhanced, 47.4 nCPM)
- SNX14: (cell type enhanced, 126.1 nCPM)
- TULP4: (cell type enhanced, 322.7 nCPM)
- GRIN2A: (cell type enhanced, 136.6 nCPM)
- COL9A2: (cell type enhanced, 137.3 nCPM)
- SLC24A2: (cell type enhanced, 3412.9 nCPM)
- USP31: (cell type enhanced, 190.2 nCPM)
- UBE2F: (cell type enhanced, 47.9 nCPM)
- PPFIA2: (cell type enhanced, 521.1 nCPM)
- IPO13: (cell type enhanced, 83.1 nCPM)
- TTLL3: (cell type enhanced, 37.0 nCPM)
- TMEM229A: (cell type enhanced, 12.9 nCPM)
- LRP6: (cell type enhanced, 185.7 nCPM)
- DNAJC28: (cell type enhanced, 3.7 nCPM)
- TRIM26: (cell type enhanced, 34.6 nCPM)
- MPP2: (cell type enhanced, 62.6 nCPM)
- LZTS2: (cell type enhanced, 63.3 nCPM)
- ITPK1: (cell type enhanced, 89.0 nCPM)
- PHLDB1: (cell type enhanced, 373.0 nCPM)
- NECAB1: (cell type enhanced, 360.7 nCPM)
- GREB1L: (cell type enhanced, 269.1 nCPM)
- KCTD11: (cell type enhanced, 2.2 nCPM)
- POLA2: (cell type enhanced, 16.4 nCPM)
- KAT6B: (cell type enhanced, 168.5 nCPM)
- LPGAT1: (cell type enhanced, 662.6 nCPM)
- JAKMIP3: (cell type enhanced, 93.7 nCPM)
- RGPD5: (group enriched, 3.5 nCPM)
- ENSG00000285920: (group enriched, 3.3 nCPM)
- PLCL2: (cell type enhanced, 119.9 nCPM)
- ZNF559: (group enriched, 47.7 nCPM)
- KNOP1 (lysine rich nucleolar protein 1): (cell type enhanced, 188.5 nCPM)
- BRSK2: (cell type enhanced, 34.2 nCPM)
- CLN3: (cell type enhanced, 16.1 nCPM)
- MOSPD2: (cell type enhanced, 128.0 nCPM)
- ZNF514: (cell type enhanced, 14.4 nCPM)
- CLN5: (cell type enhanced, 5.0 nCPM)
- SLC6A1: (cell type enhanced, 150.3 nCPM)
- DPYSL5: (cell type enhanced, 327.7 nCPM)
- NME2: (cell type enhanced, 38.5 nCPM)
- NEO1 (neogenin 1): (cell type enhanced, 518.2 nCPM)
- RAPGEF6: (cell type enhanced, 483.9 nCPM)
- FAM181B: (cell type enhanced, 29.0 nCPM)
- RYBP: (cell type enhanced, 592.0 nCPM)
- TBC1D26: (cell type enhanced, 1.1 nCPM)
- CCDC122: (cell type enhanced, 129.1 nCPM)
- SORCS2: (cell type enhanced, 123.3 nCPM)
- SRCIN1: (cell type enhanced, 353.1 nCPM)
- ZCWPW2: (cell type enhanced, 40.5 nCPM)
- ENSG00000285837: (group enriched, 181.8 nCPM)
- BBS5: (cell type enhanced, 26.8 nCPM)
- GAL3ST1 (galactose-3-O-sulfotransferase 1): (cell type enhanced, 70.8 nCPM)
- PGBD5: (cell type enhanced, 77.2 nCPM)
- NKX6-2: (group enriched, 334.6 nCPM)
- EPN2: (cell type enhanced, 431.7 nCPM)
- ADAMTS18: (cell type enhanced, 107.4 nCPM)
- PLEKHM1: (cell type enhanced, 27.8 nCPM)
- ADAMTS14: (cell type enhanced, 28.8 nCPM)
- RECK: (cell type enhanced, 137.2 nCPM)
- PYCR3: (cell type enhanced, 2.7 nCPM)
- PIEZO2: (cell type enhanced, 400.4 nCPM)
- MAD1L1: (cell type enhanced, 54.7 nCPM)
- CELSR2: (cell type enhanced, 49.9 nCPM)
- ANKHD1: (group enriched, 189.4 nCPM)
- DET1 (DET1 partner of COP1 E3 ubiquitin ligase): (cell type enhanced, 11.6 nCPM)
- UNC5C: (cell type enhanced, 2265.6 nCPM)
- TPRN: (cell type enhanced, 58.8 nCPM)
- GRID1: (cell type enhanced, 785.6 nCPM)
- RAB6C: (group enriched, 4.5 nCPM)
- ZNF85: (cell type enhanced, 10.7 nCPM)
- GTF2H1: (cell type enhanced, 48.9 nCPM)
- RAB30: (cell type enhanced, 128.2 nCPM)
- KIRREL3: (cell type enhanced, 989.3 nCPM)
- UGT8: (cell type enhanced, 850.8 nCPM)
- IL1RAPL1: (cell type enhanced, 7726.1 nCPM)
- RTKN: (cell type enhanced, 85.2 nCPM)
- FSD1: (cell type enhanced, 15.4 nCPM)
- DIPK2A: (cell type enhanced, 156.4 nCPM)
- ZNF285: (group enriched, 9.5 nCPM)
- CHTF8: (cell type enhanced, 17.1 nCPM)
- TRIM27: (cell type enhanced, 30.2 nCPM)
- VMA12: (cell type enhanced, 14.8 nCPM)
- PACC1 (proton activated chloride channel 1): (cell type enhanced, 98.8 nCPM)
- POLR2J3-UPK3BL2: (cell type enhanced, 1.1 nCPM)
- GRIA2: (cell type enhanced, 573.1 nCPM)
- TPCN2: (cell type enhanced, 19.1 nCPM)
- PHLPP1: (cell type enhanced, 2127.7 nCPM)
- GRIK4: (cell type enhanced, 115.8 nCPM)
- EHMT2: (cell type enhanced, 36.0 nCPM)
- TTYH1: (cell type enhanced, 161.6 nCPM)
- SLC31A2: (cell type enhanced, 163.6 nCPM)
- GNAO1: (cell type enhanced, 622.5 nCPM)
- ZNF708: (cell type enhanced, 277.3 nCPM)
- AKNAD1 (AKNA domain containing 1): (cell type enhanced, 50.2 nCPM)
- ZNF35: (cell type enhanced, 12.4 nCPM)
- AC011043.1: (cell type enhanced, 8.9 nCPM)
- PCDHGC3: (cell type enhanced, 57.6 nCPM)
- EXOSC4: (cell type enhanced, 6.0 nCPM)
- THBS2: (cell type enhanced, 58.6 nCPM)
- MAPK8IP1: (cell type enhanced, 76.1 nCPM)
- PRICKLE1: (cell type enhanced, 186.8 nCPM)
- NRXN3: (cell type enhanced, 3111.2 nCPM)
- NPAS3: (cell type enhanced, 2177.9 nCPM)
- PPP1R21: (cell type enhanced, 288.5 nCPM)
- RGS11: (cell type enhanced, 27.8 nCPM)
- LRRC4B: (cell type enhanced, 69.0 nCPM)
- BCAR1: (cell type enhanced, 55.0 nCPM)
- CDH8: (cell type enhanced, 163.7 nCPM)
- NEK3: (cell type enhanced, 121.7 nCPM)
- TMOD2: (cell type enhanced, 99.0 nCPM)
- ZNF112: (cell type enhanced, 19.0 nCPM)
- ABCA8: (cell type enhanced, 494.6 nCPM)
- CDK5RAP3: (cell type enhanced, 48.1 nCPM)
- WDR83OS: (cell type enhanced, 14.8 nCPM)
- POU3F2: (cell type enhanced, 17.4 nCPM)
- ZNF816 (zinc finger protein 816): (cell type enhanced, 1.5 nCPM)
- SNX22: (cell type enhanced, 42.8 nCPM)
- EXOSC3: (cell type enhanced, 37.9 nCPM)
- DEFB109B: (cell type enhanced, 2.6 nCPM)
- CTSO: (cell type enhanced, 16.1 nCPM)
- PTPRK: (cell type enhanced, 1524.9 nCPM)
- HMSD (histocompatibility minor serpin domain containing): (cell type enhanced, 9.4 nCPM)
- MRPS18B: (cell type enhanced, 20.7 nCPM)
- NLGN2: (group enriched, 27.4 nCPM)
- TJP1: (cell type enhanced, 1082.2 nCPM)
- IBTK: (cell type enhanced, 184.5 nCPM)
- TMEFF1: (cell type enhanced, 308.7 nCPM)
- PLEKHB1: (cell type enhanced, 136.7 nCPM)
- DNER: (cell type enhanced, 348.6 nCPM)
- ATAT1: (cell type enhanced, 22.2 nCPM)
- KCNJ9: (cell type enhanced, 9.8 nCPM)
- SEC14L5: (group enriched, 148.8 nCPM)
- ADAP1: (cell type enhanced, 60.1 nCPM)
- DEPDC5: (group enriched, 41.8 nCPM)
- FRK: (cell type enhanced, 63.0 nCPM)
- ZBTB22: (cell type enhanced, 2.8 nCPM)
- CERS1: (cell type enhanced, 91.1 nCPM)
- TOPORS: (cell type enhanced, 23.7 nCPM)
- GOSR2: (cell type enhanced, 40.3 nCPM)
- HEPN1: (cell type enhanced, 158.6 nCPM)
- RXRB: (cell type enhanced, 19.8 nCPM)
- BIVM: (group enriched, 69.4 nCPM)
- MOBP: (cell type enriched, 1900.1 nCPM)
- SEMA5B: (cell type enhanced, 67.5 nCPM)
- KAT2B: (cell type enhanced, 331.8 nCPM)
- NICN1: (group enriched, 1.9 nCPM)
- IGSF8: (cell type enhanced, 127.0 nCPM)
- ENOX1: (cell type enhanced, 793.2 nCPM)
- FOXO6: (cell type enhanced, 3.2 nCPM)
- HAPLN2: (cell type enriched, 333.4 nCPM)
- LCNL1: (cell type enhanced, 22.4 nCPM)
- PUF60: (cell type enhanced, 39.3 nCPM)
- MRNIP (MRN complex interacting protein): (cell type enhanced, 28.4 nCPM)
- IFNA2: (cell type enriched, 3.2 nCPM)
- ZNF773: (cell type enhanced, 3.5 nCPM)
- CHST3: (cell type enhanced, 55.0 nCPM)
- IFIT3: (cell type enhanced, 75.8 nCPM)
- ZNF404: (cell type enhanced, 19.5 nCPM)
- HMX1: (cell type enhanced, 4.5 nCPM)
- TMEM165: (cell type enhanced, 1125.2 nCPM)
- UCN: (cell type enhanced, 9.4 nCPM)
- PDZD9: (cell type enhanced, 1.5 nCPM)
- SH3TC2: (cell type enhanced, 286.3 nCPM)
- CHMP4A: (group enriched, 16.5 nCPM)
- GRM3: (group enriched, 1031.3 nCPM)
- CLASP2: (cell type enhanced, 1707.4 nCPM)
- PIGS: (cell type enhanced, 16.3 nCPM)
- SEMA5A: (cell type enhanced, 526.2 nCPM)
- SCRG1: (cell type enhanced, 109.0 nCPM)
- RNF5: (cell type enhanced, 13.9 nCPM)
- PARN (poly(A)-specific ribonuclease): (cell type enhanced, 102.0 nCPM)
- TRIM62: (cell type enhanced, 44.1 nCPM)
- SH3BGR: (cell type enhanced, 24.7 nCPM)
- PPM1B: (cell type enhanced, 298.3 nCPM)
- MRPS12: (cell type enhanced, 7.3 nCPM)
- ZIC1: (cell type enhanced, 57.9 nCPM)
- C1QTNF4: (cell type enhanced, 9.9 nCPM)
- FRMD4A: (cell type enhanced, 1922.0 nCPM)
- MRM2: (cell type enhanced, 7.0 nCPM)
- PHYHIPL: (cell type enhanced, 538.2 nCPM)
- OTUD1: (cell type enhanced, 5.8 nCPM)
- PIGW: (cell type enhanced, 3.4 nCPM)
- CC2D1A: (cell type enhanced, 36.4 nCPM)
- NFASC: (cell type enhanced, 575.5 nCPM)
- CYP27A1: (cell type enhanced, 143.8 nCPM)
- AGPAT4: (cell type enhanced, 549.6 nCPM)
- GPR17: (group enriched, 264.3 nCPM)
- SOX8: (group enriched, 111.7 nCPM)
- NINJ2: (cell type enhanced, 173.4 nCPM)
- FAM171B: (cell type enhanced, 118.4 nCPM)
- PFDN5: (cell type enhanced, 49.2 nCPM)
- TM9SF1: (group enriched, 11.5 nCPM)
- TAP2: (cell type enhanced, 5.0 nCPM)
- NKAIN2: (cell type enhanced, 2965.9 nCPM)
- PABPC1L2B: (cell type enhanced, 2.4 nCPM)
- ARMC10: (cell type enhanced, 57.7 nCPM)
- FRMD4B: (cell type enhanced, 1580.4 nCPM)
- ACER3: (cell type enhanced, 400.5 nCPM)
- LSM2: (cell type enhanced, 26.2 nCPM)
- GREM1: (group enriched, 91.6 nCPM)
- C18orf54: (cell type enhanced, 18.3 nCPM)
- ZNF177: (cell type enhanced, 13.0 nCPM)
- BKGD: (cell type enhanced, 47.2 nCPM)
- SVEP1: (cell type enhanced, 156.6 nCPM)
- PRORP: (group enriched, 69.3 nCPM)
- SCAMP3: (cell type enhanced, 27.7 nCPM)
- KCNMB4: (cell type enhanced, 249.7 nCPM)
- APBB2: (cell type enhanced, 1046.9 nCPM)
- NRBP2: (cell type enhanced, 56.8 nCPM)
- ZNF189: (cell type enhanced, 116.8 nCPM)
- BLOC1S6: (cell type enhanced, 44.3 nCPM)
- FAM53A: (cell type enhanced, 13.2 nCPM)
- CLMN: (cell type enhanced, 640.6 nCPM)
- MGAT3 (beta-1,4-mannosyl-glycoprotein 4-beta-N-acetylglucosaminyltransferase): (cell type enhanced, 50.6 nCPM)
- EVI5L: (cell type enhanced, 92.8 nCPM)
- LIPA: (cell type enhanced, 407.0 nCPM)
- TNKS: (cell type enhanced, 389.3 nCPM)
- ARSI: (cell type enhanced, 17.5 nCPM)
